Set: lethargy
Species: Homo sapiens
Database: Harmonizome dataset HPO Gene-Disease Associations
Description: A state of disinterestedness, listlessness, and indifference, resulting in difficulty performing simple tasks or concentrating. (Human Phenotype Ontology, HP_0001254)
Link: http://compbio.charite.de/hpoweb/showterm?id=HP:0001254
Set type: phenotype
Association: gene-phenotype associations by mapping disease genes to disease phenotypes
Measurement: association by data aggregation

Genes (81):
ABAT, ABCD4, ACADM, ACADS, ACADSB, ACADVL, ALDOB, AMT, ASL, ASS1, BCKDHA, BCKDHB, BOLA3, BTD, CA5A, CPS1, CPT1A, CPT2, CYP24A1, DBT, DLD, DPYD, DPYS, EIF2B1, EIF2B2,
EIF2B3, EIF2B4, EIF2B5, FBP1, FOXRED1, GCH1, GCSH, GK, GLDC, HLCS, IVD, KRT18, KRT8, LMBRD1, LYRM7, MCCC1, MMAA, MMAB, MMACHC, MMADHC, MMUT, MRPS16, MTRR, NAGS, NDUFA1,
NDUFA11, NDUFAF1, NDUFAF2, NDUFAF3, NDUFAF4, NDUFAF5, NDUFB3, NDUFB9, NDUFS1, NDUFS2, NDUFS3, NDUFS4, NDUFS6, NDUFV1, NDUFV2, NFU1, NUBPL, OTC, PAX8, PCCA, PCCB, PDHA1, RMND1, SLC22A5, SLC25A15,
SLC25A19, SLC25A20, SLC2A1, SLC39A4, SLC5A5, TCN2
